Organism: Homo sapiens
Source: GeneSigDB
Tissue: Breast
Study organism: Human
Platform: Incyte Genomics
Source paper: PMID 14673169, TableA1-21

Genes (45):
- A2M (alpha-2-macroglobulin)
- ARHGDIB (Rho GDP dissociation inhibitor beta)
- ASNS (asparagine synthetase (glutamine-hydrolyzing))
- CCR1 (C-C motif chemokine receptor 1)
- CCR6 (C-C motif chemokine receptor 6)
- CD74 (CD74 molecule)
- CLK1 (CDC like kinase 1)
- CXCR6 (C-X-C motif chemokine receptor 6)
- CYP4B1 (cytochrome P450 family 4 subfamily B member 1)
- EFNB1 (ephrin B1)
- FCHSD2 (FCH and double SH3 domains 2)
- GPR183 (G protein-coupled receptor 183)
- GPR6 (G protein-coupled receptor 6)
- HCST (hematopoietic cell signal transducer)
- HENMT1 (HEN methyltransferase 1)
- HEXB (hexosaminidase subunit beta)
- HLA-DRA (major histocompatibility complex, class II, DR alpha)
- HPGD (15-hydroxyprostaglandin dehydrogenase)
- ID3 (inhibitor of DNA binding 3)
- IL36B (interleukin 36 beta)
- ITGB1 (integrin subunit beta 1)
- KCNJ2 (potassium inwardly rectifying channel subfamily J member 2)
- LGALS3 (galectin 3)
- LTBP2 (latent transforming growth factor beta binding protein 2)
- LUM (lumican)
- MAPK1 (mitogen-activated protein kinase 1)
- MC3R (melanocortin 3 receptor)
- MC4R (melanocortin 4 receptor)
- MC5R (melanocortin 5 receptor)
- NPFFR2 (neuropeptide FF receptor 2)
- NRP1 (neuropilin 1)
- NRP2 (neuropilin 2)
- PER3 (period circadian regulator 3)
- PLEKHG2 (pleckstrin homology and RhoGEF domain containing G2)
- PLS1 (plastin 1)
- PTP4A1 (protein tyrosine phosphatase 4A1)
- PTP4A2 (protein tyrosine phosphatase 4A2)
- SFTPB (surfactant protein B)
- SLF1 (SMC5/6 complex localization factor 1)
- SPRY2 (sprouty RTK signaling antagonist 2)
- TACSTD2 (tumor associated calcium signal transducer 2)
- TREM2 (triggering receptor expressed on myeloid cells 2)
- USP24 (ubiquitin specific peptidase 24)
- WDR45 (WD repeat domain 45)
- YY1 (YY1 transcription factor)

Signature: Breast_Hendricks04_64genes_BRG1_down
Down-regulated at 18 and 24 hours following adenovirus-mediated expression of BRG1 in ALAB breast cancer cells with mutant  inactive BRG1
